Phenotype: abnormal fetal size
Species: Mus musculus
Database: Mouse Genome Informatics, Mammalian Phenotype annotations of single-gene genotypes
Description: anomalous proportions of a fetus compared to littermates (sensu Mus: from E14 through birth)
Identifier: MP:0004198
Synonyms: abnormal foetal size
Parent terms: is a abnormal fetal growth/weight/body size; is a abnormal prenatal body size
Child terms with annotated genes: increased fetal size (9); decreased fetal size (231)

Genes whose perturbation gives this phenotype (2):
- Surf1 (surfeit gene 1): Surf1<tm2.1Zev>/Surf1<tm2.1Zev> PMID:17210671
- Cacna1s (calcium channel, voltage-dependent, L type, alpha 1S subunit): Cacna1s<mdg>/Cacna1s<mdg> PMID:14300096

Further genes annotated to more specific terms (237):
Abca12, Adam17, Aff3, Ahdc1, Akt1, Alkbh1, Amer1, Ank1, Ano6, Asap1, Atf4, Atg101, Atmin, Atp23, Atxn2l, Baiap2, Baz1b, Bicra, Birc6, Bmp7, Bmper, Brca2, Brd7, C3, Cadm1,
can, Caprin1, Carm1, Casc3, Cbfa2t2, Ccdc8, Ccp110, Cdkn1c, Chat, Chd2, Cited1, Cited2, Cntrl, Col27a1, Col2a1, Cpap, Creb1, Csf2, Csnk1d, Ctdp1, Cul4b, Cxcr4, Daam1, Dgat2, Dgkd,
Dhfr, Dlg1, Dnm3os, Dph1, Dppa4, E2f3, E2f4, Eef2, Egfr, Ehmt1, Eif4b, Elovl1, Elovl4, Elp2, Emb, Eri1, Fbxw8, Fes, Fgf10, Fgf9, Fgfr2, Flnc, Fos, Foxc1, Foxj1,
Frs2, Fst, Fubp1, Gabpa, Gcn1, Ghr, Gjb2, Gjb5, Glg1, Gpc6, Grb10, Hba, Hells, Hemgn, Hgf, Hic1, Hlx, Hspa5, Igf2, Igf2bp1, Igf2r, Ihh, Impa1, Inf2, Ing5,
Irs1, Itgb1, Jak1, Kat2a, Kat6a, Kcnj13, Kdm2b, Kdm6b, Kidins220, Kif4, Kit, Kitl, Lama5, Lamc1, Larp7, Lgr4, Lifr, Lig4, Lin28a, Llgl2, Lmnb1, Lpar4, Lsr, Mad2l1bp, Mad2l2,
Maea, Mapk6, Mcm3, Med31, Meg3, Meis2, Mest, Met, Mgat2, Mia3, Mir92-1, Mmachc, Mnt, Mnx1, Morf4l1, Mv, Myc, Mycn, Mymx, Nabp2, Nedd4, Nfib, Nipbl, Nkx2-1, Nmnat2,
Nog, Nosip, Nova1, Nprl3, Nsd2, Nxn, Oga, Ola1, Otud6b, Pak1ip1, Patz1, Pax6, Pdgfa, Pdgfra, Pdpn, Pds5a, Pgap1, Phf20, Phlda2, Pign, Pknox1, Plagl1, Plk2, Plod2, Plxnd1,
Pogz, Pole3, Pole4, Polr2a, Pomgnt2, Pon3, Ppard, Pptc7, Prl7b1, Psen1, Psmf1, Ptch1, Pth1r, Ptp4a2, Raf1, Rb1, Rec8, Rgcc, Rnaseh2a, Rxra, Safb, Samd1, Scrib, Senp1, Shh,
Sin3b, Ski, Slc17a6, Slc38a4, Slc43a2, Slc52a3, Slc7a7, Smarcad1, Smc6, Smg9, Sod2, Sp2, Ssr1, Ssr3, Stac3, Stag1, Stx1a, Sucla2, Suco, Synb, Terc, Tex19.1, Thoc2, Tmem94, Tnip1,
Tnnt3, Trim71, Trip11, Trp63, Trpm6, Vangl2, Vcan, Wbp11, Wdfy3, Wiz, Ybx1, Zswim8
